Organism: Homo sapiens
Source: miEAA, miRBase Seed family mature

microRNAs (1):
- hsa-miR-1251-5p

microRNA set: CUCUAGC
